Gene list: htr2a
Organism: Homo sapiens
Source: Harmonizome dataset GeneRIF Biological Term Annotations
Set type: biological term
Association: gene-biological term associations from literature-supported statements describing functions of genes
Measurement: association by literature curation
5-hydroxytryptamine (serotonin) receptor 2A, G protein-coupled. This gene encodes one of the receptors for serotonin, a neurotransmitter with many roles. Mutations in this gene are associated with susceptibility to schizophrenia and obsessive-compulsive disorder, and are also associated with response to the antidepressant citalopram in patients with major depressive disorder (MDD). MDD patients who also have a mutation in intron 2 of this gene show a significantly reduced response to citalopram as this antidepressant downregulates expression of this gene. Multiple transcript variants encoding different isoforms have been found for this gene. [provided by RefSeq, Sep 2009] (NCBI Entrez Gene Database, 3356)

Genes (22):
- ABCB1 (ATP binding cassette subfamily B member 1)
- ADRB3 (adrenoceptor beta 3)
- AGRP (agouti related neuropeptide)
- CYP2D6 (cytochrome P450 family 2 subfamily D member 6 (gene/pseudogene))
- GNAS (GNAS complex locus)
- GNB3 (G protein subunit beta 3)
- GRM2 (glutamate metabotropic receptor 2)
- GRM3 (glutamate metabotropic receptor 3)
- HLA-DRB1 (major histocompatibility complex, class II, DR beta 1)
- HSD3B1 (hydroxy-delta-5-steroid dehydrogenase, 3 beta- and steroid delta-isomerase 1)
- HTR1A (5-hydroxytryptamine receptor 1A)
- HTR2A (5-hydroxytryptamine receptor 2A)
- HTR2C (5-hydroxytryptamine receptor 2C)
- HTR3A (5-hydroxytryptamine receptor 3A)
- HTR5A (5-hydroxytryptamine receptor 5A)
- HTR6 (5-hydroxytryptamine receptor 6)
- NPY5R (neuropeptide Y receptor Y5)
- SLC6A4 (solute carrier family 6 member 4)
- SOCS3 (suppressor of cytokine signaling 3)
- STAT3 (signal transducer and activator of transcription 3)
- TPH1 (tryptophan hydroxylase 1)
- TPH2 (tryptophan hydroxylase 2)
